Organism: Homo sapiens
Source: Enrichr library GTEx Tissues V8 2023
Set type: genes expressed above or below average in a tissue or tissue sample
Resource: https://gtexportal.org/home/

Up-regulated or higher (100):
ADAM12 ADAM9 ADAMTS2 ADAMTS6 ALDH1L2 ANXA2 ANXA5 ARSJ ASCC3 C6orf120 CALU CCBE1 CCDC80 CD109 CHML CKAP4 CLEC11A COL12A1 COL1A1 COL1A2 COL5A2 COL6A3 CTHRC1 CXCL5 DCBLD2
DKK1 DSEL DUSP10 EDA2R EIF2AK4 EMC1 FAP FBN1 FGF5 FKBP10 FKBP14 FN1 FRMD6 GCNT1 GNPNAT1 GPR176 GPX8 GREM1 HAS2 HIF1A HMGA1 HMGA2 HOXC8 HS3ST3A1 HS3ST3B1
IGF2BP2 IGF2BP3 IKBIP KCNK2 KDELR3 LGALS1 LMNB2 LOX LOXL2 MME MYOF NECTIN3 NT5E PAPPA PCDH18 PCDHGA11 PCDHGA12 PCDHGB4 PCOLCE PLOD1 PLOD2 PRR16 PTX3 RAI14 RCN1
RCN3 RECK SEC22B SERPINE1 SNAI2 SRGAP1 SSR3 STEAP1 STEAP1B STT3A TGFBI THBS1 TMEM119 TNFRSF10D TNPO1 TRAM1 TRAM2 TRNP1 TWIST1 TWIST2 ULBP3 VGLL3 WNT5A XPOT YIPF5

Gene set: Cells - Cultured Fibroblasts Male 50-59
